PD083849
Homo sapiens, Probes & Drugs

Targets (4):
- AURKA (aurora kinase A): biochemical pActivity 5.68
- FLT3 (fms related receptor tyrosine kinase 3): biochemical pActivity 8.52
- IRAK4 (interleukin 1 receptor associated kinase 4): biochemical pActivity 7.11
- KIT (KIT proto-oncogene, receptor tyrosine kinase): biochemical pActivity 6.26
